Set: positive regulation of tyrosine phosphorylation of stat3 protein
Species: Homo sapiens
Database: Harmonizome dataset GO Biological Process Annotations
Description: Any process that activates or increases the frequency, rate or extent of the introduction of a phosphate group to a tyrosine residue of a Stat3 protein. (Gene Ontology, GO_0042517)
Link: http://amigo.geneontology.org/amigo/term/GO:0042517
Set type: biological process
Association: gene-biological process associations from curated gene annotations
Measurement: association by literature curation

Genes (30):
- ARL2BP (ARF like GTPase 2 binding protein)
- FGFR3 (fibroblast growth factor receptor 3)
- IL18 (interleukin 18)
- LIF (LIF interleukin 6 family cytokine)
- CTF1 (cardiotrophin 1)
- IL6ST (interleukin 6 cytokine family signal transducer)
- CNTF (ciliary neurotrophic factor)
- CSF1R (colony stimulating factor 1 receptor)
- IL12B (interleukin 12B)
- GHR (growth hormone receptor)
- GH1 (growth hormone 1)
- IL24 (interleukin 24)
- IFNA2 (interferon alpha 2)
- OSM (oncostatin M)
- HES1 (hes family bHLH transcription factor 1)
- IL21 (interleukin 21)
- IL6R (interleukin 6 receptor)
- CRLF1 (cytokine receptor like factor 1)
- LEP (leptin)
- JAK2 (Janus kinase 2)
- CLCF1 (cardiotrophin like cytokine factor 1)
- HES5 (hes family bHLH transcription factor 5)
- IL6 (interleukin 6)
- IL20 (interleukin 20)
- KIT (KIT proto-oncogene, receptor tyrosine kinase)
- IL23A (interleukin 23 subunit alpha)
- IL15 (interleukin 15)
- IL23R (interleukin 23 receptor)
- ISL1 (ISL LIM homeobox 1)
- IL31RA (interleukin 31 receptor A)
